fatty aldehyde dehydrogenase (NAD+) activity
Mus musculus, Gene Ontology annotations

Catalysis of the reaction: a fatty aldehyde + H2O + NAD+ = a fatty acid + 2 H+ + NADH.

Identifier: GO:0102673
Synonyms: fatty aldehyde dehydrogenase activity
Parent terms: is a aldehyde dehydrogenase (NAD+) activity
Child terms with annotated genes: long-chain fatty aldehyde dehydrogenase (NAD+) activity (6); medium-chain fatty aldehyde dehydrogenase (NAD+) activity (10)
Aspect: molecular function
Evidence codes: EXP inferred from experiment; IEA electronic annotation; ISO sequence orthology

Genes annotated directly (2):
- Aldh3a2 (aldehyde dehydrogenase family 3, subfamily A2): enables, EXP PMID:25286108; IEA; ISO
- Aldh9a1 (aldehyde dehydrogenase 9, subfamily A1): enables, IEA

Further genes annotated to more specific terms (10):
Aldh3a1, Adh5, Adh4, Aldh1a1, Aldh7a1, Aldh3b3, Aldh1b1, Aldh3b1, Aldh3b2, Aldh2
